Organism: Homo sapiens
Source: Harmonizome dataset dbGAP Gene-Trait Associations
Set type: trait
Association: gene-trait associations curated from genetic association studies
Measurement: genetic association by data aggregation from genome-wide association and other genetic association studies

Genes (9):
- HECTD4 (HECT domain E3 ubiquitin protein ligase 4)
- ALDH2 (aldehyde dehydrogenase 2 family member)
- ADH1B (alcohol dehydrogenase 1B (class I), beta polypeptide)
- RUNX1 (RUNX family transcription factor 1)
- ACAD10 (acyl-CoA dehydrogenase family member 10)
- PLCE1 (phospholipase C epsilon 1)
- PDE4D (phosphodiesterase 4D)
- CSNK1A1 (casein kinase 1 alpha 1)
- SEMA5B (semaphorin 5B)

Gene list: Esophageal Neoplasms
